GO term: orexigenic neuropeptide QRFP receptor binding
Species: Gallus gallus
Database: Gene Ontology annotations
Description: Binding to an orexigenic neuropeptide QRFP receptor.
Identifier: GO:0031854
Parent terms: is a neuropeptide receptor binding
Aspect: molecular function
Evidence codes: IBA biological aspect of ancestor; IEA electronic annotation

Genes annotated directly (1):
- LOC121111891 (orexigenic neuropeptide QRFP-like): enables, IEA; IBA
